PMC5884424-NIHMS74384-supplement-Supplementary Table 8.Xlsx-Deg MLP Vs LMPP up-Unnamed 0
Homo sapiens, Enrichr library Rummagene signatures

Study: PMC5884424
Set type: gene sets mined from supplementary tables of open-access papers
Resource: https://rummagene.com/

Labelled up (20):
ABCG2 AMHR2 CABLES2 CD2BP2 CMPK2 EPB42 GLYCTK GPR137B GPR183 JARID2 LYSMD1 MACIR MAML2 NARS2 NCAPG2 PCDH9 RAD51 RPP38 SLITRK5 TMEM94
